# fs(1)h (P13709) (part 1 of 3)

Organism: Drosophila melanogaster
Source: GTRD 18.06
Method: at least one ChIP-seq meta-cluster of the factor in the promoter, -1000 to +100 bp from the transcription start site

Bound genes (8073):
hwt, Su(var)2-HP2, CG4617, Isha, Idgf3, Ppcs, eIF3h, tai, lncRNA:CR44392, CG4592, alph, cuff, pinta, CG12320, rho, Hgsnat, CG6293, AgmNAT, CG13185, Noc3, snoRNA:Psi18S-1086, CG43248, CG3386, CG10366, lncRNA:CR43148,
Gs1, CG11777, dre4, heix, Sfxn2, Pnn, Rala, snRNA:7SKa, P5cr-2, pdm3, Klp3A, CG42741, CG4239, lncRNA:CR43611, betaCOP, Zif, CG5500, SPARC, ttv, CG6204, Vps60, Grp170, MnM, CG10340, Cdc14,
CG13004, CG4766, sky, ec, lncRNA:CR43417, CG9921, Dpm2, ttm50, Nsf2, SA1, Cap-D2, Kap3, Nasp, asRNA:CR42547, Nhe2, dco, fab1, Gr5a, CG3618, Cpsf73, hrg, bam, CG1648, CG11638, Rcd5,
tyf, CG30015, CG5793, CG34299, Arp5, shot, mthl5, REPTOR, CG8679, lic, Kots, MP1, Dab, CG32795, CG14995, lncRNA:CR46336, CG43954, p130CAS, mir-9384, Pc, CG8500, Kebab, Hsepi, CG8726, Egm,
Dpm3, CG33981, Ate1, snoRNA:Me18S-C1366, CG9875, Afg3l2, E2f1, CG5510, CG9257, alphaTub84D, CG10602, Rsph1, alpha4GT1, ArgRS-m, AsnRS, Fkbp12, Trc8, egr, Tsp42Ee, Brf, Edem1, galla-2, eff, MED6, pnr,
CG14695, lncRNA:CR44281, Hsp68, Mfe2, snRNP-U1-70K, CG18213, cav, Dap160, lncRNA:CR44999, Ykt6, RpL41, Hrb87F, Oli, exd, H15, beta-PheRS, CG34253, CG1640, Apc2, Sod1, mRpL40, CG8677, mAcon1, lncRNA:CR46258, thw,
PGRP-LB, asRNA:CR45828, tin, CG4733, Smg6, beat-IIIc, CG15916, bmm, Hen1, Naa20A, rdgBbeta, snoRNA:Psi28S-1180, CG9386, asRNA:CR45371, PIG-Wb, CG3726, CG10979, IKKepsilon, fd96Cb, CG34021, l(2)37Cd, VhaAC39-2, CG1360, Spred, CG16888,
Socs36E, Apc, ninaG, CG5835, CG12054, Pfdn1, mir-275, Rcd-1, FBgn0262511, CG13197, Pdcd4, lz, p38b, CG14210, frj, Mic26-27, CG12851, ced-6, form3, spel1, Kul, CG42336, Dyrk3, Rrp42, nero,
DCP2, CG11655, CG11127, orb2, mdlc, CG8778, CG3356, mir-8, GAA1, CG5704, Spps, brv3, RluA-2, Su(var)3-7, Cyp301a1, Fmr1, CG43739, Nup62, crp, lark, asRNA:CR45501, CG13390, ncd, nesd, fest,
CG11586, CG6051, arx, CG13994, Alr, BOD1, CG31510, Yeti, Srp68, Duba, Pex16, Ku80, asRNA:CR44793, snoRNA:Me28S-A2113, mRpL27, fws, CG31125, CG12065, QIL1, CG2865, asRNA:CR44976, CG7692, TfIIA-S, CG9302, CG14196,
Efa6, RpL12, CG43107, acs, lncRNA:CR45670, CG7789, CG33626, Alg9, CG44000, RpS7, Hsp110, PolD2, nej, lncRNA:CR45472, FBgn0053199, lncRNA:CR45334, scu, agt, conu, Tdg, CG7091, Surf6, lncRNA:CR44842, CG12581, Taz,
deltaCOP, lncRNA:CR45433, Syx1A, Syx4, Polr1H, EMC10, bero, Galphaf, PGRP-LD, CG11334, rols, sgll, pre-mod(mdg4)-C, lncRNA:CR46061, prel, CG32801, Gld, CG33107, Rbm13, CG15012, CG15445, Ppt1, CG32147, RpLP1, SMSr,
Eph, lncRNA:CR45187, CG15209, mRpL3, CG9114, SC35, mtm, CG7381, E(z), B-H1, CG3156, CG33217, CG33272, CG8578, Patj, Tom40, ND-ASHI, AsnRS-m, tRNA:Gly-GCC-1-1, step, CG18731, Wee1, Nipped-B, CG13751, mRpS24,
Rheb, CG42747, Setx, Sbds, CG8635, AsnS, CG3918, Maf1, lncRNA:CR44615, asRNA:CR44368, snoRNA:MeU6-A47, CG11414, CG12991, snoRNA:Or-aca2, asRNA:CR43916, dom, upd3, ND-SGDH, ND-75, CG11178, CCT5, Cpr64Ac, Atet, pre-mod(mdg4)-I, Nup44A,
CR45315, Rca1, NdufV3, Ugt35C1, CG10681, Ypel, phr6-4, Serinc, CCT8, Atg5, snRNA:U12, okr, CG14650, PIG-M, tRNA:Leu-TAA-1-1, snoRNA:Me18S-C1096, DhpD, CG5281, lncRNA:CR44316, grk, pds5, CG3437, Traf4, CG4297, Adhr,
CG12099, Tusp, asRNA:CR44431, CG5382, CG17760, Tob, cni, lncRNA:CR46268, Nup35, Mcm3, CG17162, CG5386, HBS1, fus, ytr, CG12909, CG15160, Boot, CG10365, Kpc2, MED26, Aldh, CG42558, CG18661, CG43293,
CG8289, lncRNA:CR42646, bs, peng, tRNA:Glu-CTC-3-6, Kdm5, side-VII, p53, Pmvk, Wwox, CG11523, Pgls, hppy, Mnt, P58IPK, out, Ephrin, corto, AdipoR, RNaseMRP:RNA, Naprt, ssp2, CG11885, kcc, CG8908,
CG1620, Stt3B, HemK1, CG1910, Flo2, CG5746, CG3434, Hmg-2, mRpL43, lncRNA:CR44056, unc-5, Dph2, lncRNA:CR44016, CG4598, daw, PNKP, CG1671, Coq5, RhoGAP18B, CG14442, Smr, Lk6, Tsen2, FBgn0039450, Tmf,
CG6700, Cyp6a14, FRG1, CG8176, nan, CG10492, asRNA:CR44386, Mtpalpha, Myb, Rpn5, CG31638, CG17490, CDK2AP1, Clamp, Gfat2, Rbp1-like, Syn1, shams, CG15213, Crag, nrv1, Ctns, Sema1a, armi, spt4,
CG12895, Tm1, Megf8, fdl, COX8, Mlf, aralar1, snoRNA:Psi28S-3405b, lncRNA:CR44146, trh, Scsalpha1, CG10898, CG13204, CG14324, tRNA:Arg-ACG-1-4, Su(Tpl), CG7565, mRpL24, CIAPIN1, lncRNA:CR44805, CG13690, asun, CG15084, Adck5, Syp,
VhaAC39-1, CG31036, CG8891, Treh, vri, FBgn0022772, Ncc69, Rrp5, CG13326, CG34334, Sec63, asRNA:CR44019, Uhg1, caup, CG15073, RpL34a, rempA, lncRNA:CR43855, Rtnl1, CG30065, Lsm11, CG3505, tty, CG7872, so,
gdl, Plc21C, shop, HPS4, br, r, blanks, sinu, Cad96Ca, Sld5, HDAC4, ema, Meics, asRNA:CR43786, Snx16, RpS11, lncRNA:CR45661, CycD, dsx, RpL7-like, tub, tRNA:Arg-ACG-1-3, Smu1, Vhl, Pka-C3,
Ctf4, PolA2, ro, ATPCL, CG4968, snoRNA:U49:66Da, CG33632, Uck, ND-B8, pain, Thor, Ptp52F, tRNA:Leu-CAG-1-6, wac, Tctp, CG9436, Sec23, Karybeta3, lncRNA:CR43974, ATPsynO, CG43658, mir-4975, RpL13A, FBgn0036999, Tbce,
Su(fu), dnk, mir-303, CG4049, mRpS26, mRpL21, CG30291, chrb, Arts, ClC-c, CG7550, CG5273, mir-11182, ND-MLRQ, mRpS18B, CG11858, CG31109, Axs, mt:tRNA:Ala-TGC, sqh, Sulf1, Hcf, CG2604, CG7231, mir-4910,
dx, mir-4912, Taf2, LpR2, Atg14, pcx, mt:ND4L, CG4768, CycC, Nnk, ecd, CG32409, snRNA:U1:95Ca, RhoGAP16F, CG14230, CG15742, CG45544, snoRNA:Me28S-A982a, tws, ASPP, DppIII, dbr, asf1, PlexB, Vps11,
CG4896, dare, CG43124, mRpS31, JMJD6, rin, AnxB9, Rnb, D19B, ph-d, Kcmf1, kug, heph, Dhx15, lncRNA:CR46085, AcCoAS, Su(var)3-3, FBgn0259979, tRNA:Thr-AGT-1-7, CG5254, lncRNA:CR45552, Dyro, Fas3, CG42832, Ran,
CG6610, FBgn0014002, Nubpl, Taf11, yem, CG42495, px, XNP, Edg84A, CG33695, rswl, asRNA:CR44962, CG8320, CG7509, CRIF, meigo, Sfp24F, CG7694, RpL22, lncRNA:CR46075, Ets96B, CG13771, plum, ogre, pre-mod(mdg4)-T,
Nipped-A, mi, MED25, CG32425, lncRNA:CR43907, CG33474, Lamtor3, CG11052, asRNA:CR43425, rdgA, tRNA:iMet-CAT-1-4, fzr, wge, Elp5, haf, sw, CG18549, CG10764, CG14369, l(3)76BDm, asRNA:CR44969, Gen, MED19, Idh3g, CG13692,
CG16890, CG14543, CG10333, lncRNA:CR44544, CG2767, CG7556, CR43361, Nelf-A, snoRNA:2R:9445205, Nagk, Pxn, Nxt1, Rab2, lncRNA:marge, Rcd2, RpS9, az2, Vps24, Adss, HipHop, mir-2283, Tcs3, CG9705, MED28, chb,
Sec20, lncRNA:CR44410, tRNA:Trp-CCA-2-1, Vha68-1, CG30091, Abi, RpL30, Hsc70-5, CG42258, Rai1, Hsf, CG18135, Blos1, CG14795, dob, indra, Eip78C, CG1571, ana2, CG14864, DEF8, CG13086, lncRNA:CR45650, CG9992, CG7601,
Marcal1, TfIIEalpha, CG41128, CG12811, dnt, Fmo-2, CG42340, tRNA:Tyr-GTA-1-7, GluProRS, CG7945, CG7133, Rpn9, CG1544, Glg1, CG4951, scny, vlc, Gbeta13F, CG10959, Csk, Nadk1b, Fili, CG13667, CG3548, CG4611,
Tpt, CG9154, CG13339, ND-15, CG9630, CG43078, Prp5, lncRNA:CR44831, bug, Syx17, CycK, Top1, Dlc90F, CG7215, CG15743, lncRNA:CR44276, Adat1, CG4332, CG3368, mRpL45, mRpS6, emp, mir-982, SclB, Pgm2a,
cag, Idh3a, asRNA:CR44095, 14-3-3epsilon, snoRNA:Me18S-C1968, CG13893, swm, CG42564, CG31176, CG11601, CG34133, CG30094, CG14778, CG5126, Anp, mthl7, cathD, Past1, CG32112, CG8547, CG4911, CG11779, asRNA:CR45135, CG15362, Hmgcl,
tRNA:Thr-AGT-1-4, CG10939, sncRNA:430t, Mul1, bip1, CG32814, CG2656, asRNA:CR45257, BtbVII, Ahcy, wek, Pgant35A, Kyat, miple2, CG31777, eIF4G1, DCTN4-p62, Lnpk, CR43727, Cbs, mt:tRNA:N, Pcl, Stoml2, rdgB, CG6805,
CG40472, CG6951, snoRNA:Irbp-a, peb, tRNA:Asn-GTT-1-7, CG34345, CR43364, tx, CG31601, spdi, tRNA:Pro-CGG-2-2, CG31550, CG9636, CG13151, lgs, RnrL, Fur2, CG6908, Neb-cGP, CG4882, Chd1, Pgant7, beag, Rme-8, Mst36Fa,
snoRNA:CD-24, CG6230, BNIP3, Zdhhc8, kek4, lncRNA:CR45463, CG1418, RhoGAP71E, tRNA:iMet-CAT-1-2, CG9646, CG31064, Paris, asRNA:CR44169, CG8128, ND-B14.5B, Vsx2, asRNA:CR43730, CG34347, FBgn0032906, Hrs, GlyRS, Acf, Bdp1, CG45089, Pex12,
CG14464, Irk1, daed, SmF, CG5447, alphaSnap, fz3, CG14400, Cdk12, Pcf11, JMJD7, CG14511, tRNA:Ile-AAT-1-8, Surf1, CG9393, CG1636, Tmtc1, Pino, CG4286, CG42372, Sirt1, mRpL28, Nf1, anox, CG8360,
CG6650, CG14253, Not3, Septin1, CG9890, Prp31, CG7914, Nuf2, lute, CG11089, CG14326, Slmap, CG17233, Elp4, CG5674, CG34194, mRpL13, CG31974, CG4293, eIF3a, CG18004, ey, PolI, CG8237, CG2321,
Syt14, msi, CG7546, Ten-m, CG5114, CG7326, CG10222, His1:CG33804, Taldo, endos, mt:ND3, CG3793, CG2617, Scr, lncRNA:CR45165, scramb2, l(3)87Df, CG9776, nwk, mRpL12, CG12948, CG6511, CG17660, eIF4E6, Sap30,
CG3529, otp, tank, CG17029, Pex19, lqfR, CG14985, Pgk, CG43867, Graf, CG18249, lncRNA:CR44616, CG17124, Ance, CG11122, eIF2Bgamma, snoRNA:CG43051-a, Pisd, CG7094, asp, mRpS22, PIG-P, mir-14, Oseg5, PolD1,
puf, Tes, gas, CG5853, alpha-Est9, Ts, Dfd, CG4250, Rab26, CR45716, Z600, gzl, CG42714, RpS2, dpr2, TTLL15, CG14982, dgt2, AIMP3, CG2906, CG33932, CG8043, CNBP, TTLL4A, Ntf-2r,
tRNA:Arg-TCG-2-3, l(2)10685, Dis3l2, Abp1, CG18343, Ziz, Iswi, lncRNA:CR44133, Mettl2, RpS30, jvl, CG12182, dmGlut, erm, Not1, cype, CG2224, blw, CG8944, Fuca, ewg, scrib, Syt1, lncRNA:CR44415, timeout,
Prosalpha2, da, bgcn, CG13484, PIG-C, AOX1, Tango6, Smyd5, HisCl1, lncRNA:CR43685, CG7110, BTBD9, asRNA:CR44960, Den1, AGO1, CG13192, l(1)10Bb, tant, syd, Tep3, GstD9, CG2017, I-2, CG8004, tRNA:Gln-CTG-2-3,
CG9003, Mpc1, MTF-1, MEP-1, asRNA:CR42871, Nadsyn, NetA, Trax, Dup99B, Opbp, Pi3K21B, CG4570, asRNA:CR44972, CG3430, Lsd-1, Nrx-IV, HSPC300, mt:ori, CG31955, magu, CG7564, Prx6a, CG9588, CG18088, sip3,
HP1c, CrebB, mys, CG34200, CG4995, Bka, Sting, Dhrs4, sqz, CG4301, CG11125, Uba2, CG3511, l(2)k14505, CG11263, Spn77Bb, Unr, His2A:CG33865, Stip1, Pkc98E, lncRNA:CR43929, kis, CG14903, CG10863, CG7369,
Exo70, LpR1, Rpp25, Adi1, tRNA:Gly-GCC-1-11, Pus7, asRNA:CR45873, tamo, CG42727, CG10011, ReepA, Fgop2, Septin2, tRNA:Asn-GTT-1-9, flr, didum, Nhe3, Hibch, CG31549, CG5577, pigs, Got1, Fign, baz, Rab19,
snoRNA:Me18S-C1831, CG9945, FBgn0038341, Uch-L5, CG3909, CG32276, UGP, CR31958, Fic, Prat, milt, Lrrk, Acsx1R, snoRNA:Psi28S-1175b, Mct1, FBgn0259234, CG15141, alpha-Cat, CG5611, mod, CG5466, CG32579, Oatp30B, Unc-76, snoRNA:Me18S-A1806,
CG6028, pre-mod(mdg4)-W, CG13392, CG33108, mir-3643, lilli, colt, CG15443, Pp4-19C, Cpr73D, N, CG1677, CG30373, Vml, CG42833, Sos, CG1492, GXIVsPLA2, CG9663, GlcAT-I, Mettl3, thoc5, Act42A, Or9a, tRNA:Lys-TTT-1-1,
Rchy1, mrva, wun2, bbc, CG10512, pasi2, CG10462, CG11333, CG34001, Prosbeta2, Dus4, RpL28, tRNA:Gln-TTG-1-2, RpL29, RpL38, snoRNA:Psi28S-1837a, Rnf11, CG8818, tRNA:Val-AAC-2-1, Fdx2, Syt4, CG7453, pasha, cindr, CG14715,
Glo1, Hsdl2, TM9SF4, rod, Lamtor4, lncRNA:CR45363, Fib, SCOT, CycA, Arl8, stai, FBgn0260441, kn, Wnt5, SdhBL, CAH3, CG3961, CG30289, CG6791, CR44003, Cul3, Pits, raskol, fwe, CG11737,
Phb1, hyd, CG15525, CG14448, CG8230, AOX3, Rrp6, Fpps, HGTX, mfas, lqf, Upf1, Pvr, Uros1, CG10274, mop, CG10431, Regnase-1, tra2, CG13531, CG12012, mir-34, GC1, lncRNA:CR45269, CG13384,
Ids, CG10984, ssp6, snoRNA:Me28S-A774b, Amacr, sturkopf, Pvf1, CG8852, run, pie, Arpc4, Irk3, smash, lncRNA:CR45215, lncRNA:CR45251, ND-B22, Mthfs, NC2beta, hpo, Git, lncRNA:CR44068, pre-mod(mdg4)-AA, vret, CG13742, CG15347,
CkIIalpha-i3, ball, EloB, CG2006, CG12121, dpa, CG7101, Mettl14, IPIP, Sptz, CG7341, pk, Cpsf6, CG7950, Ndae1, Sdb, CG30122, CG8468, CG43737, CG31495, CG42369, lncRNA:CR43174, neur, Oseg1, Mlc-c,
CG18259, tRNA:Ser-CGA-1-2, wun, CG14321, LRR, CG17734, Pep, CR43670, TBC1D23, mt:tRNA:Asp-GTC, cerv, Xpc, tRNA:Arg-TCT-1-1, Clc, CG7011, CG1792, Tpr2, CG32320, CG14352, sm, rudhira, CG6420, spen, CG17186, Tret1-1,
Dhfr, CG1265, tRNA:Glu-CTC-3-7, Rrp47, DNAlig1, EndoGI, mRpL41, CG12241, CG13748, CG11050, CG3225, Sirt4, CG31211, CG13955, CG12567, CG42391, CG5033, Catsup, Nadk1a, CG31224, del, CG31715, CG13926, Ugalt, CG5958,
Dhit, Atat, Cdc7, sloth1, MRP, CG15435, Snapin, tra, Tango10, Nrx-1, IKKbeta, Gle1, crok, lolal, sug, tRNA:Glu-TTC-1-5, Prp8, MED7, Best2, CG14762, CG14130, MED15, Dhpr, Fis1, Ndc1,
tzn, Ugt316A1, Bro, NimB1, CG12986, CG3009, Rh5, CG7985, CG30467, Rab27, Rbp1, CalpA, Tom7, egg, ara, disco-r, whd, Cnx99A, CG10631, CG5886, PIG-L, l(3)05822, Usp7, Hsc70-4, CG46319,
vsg, Vps13D, nod, dnd, Sps1, eater, Neos, Mccc2, CG12107, Rrp4, Tsp66E, CG7810, ntc, CG8093, Vsx1, Gk1, CG7881, CG5721, FANCI, red, CG13784, btz, cv, asRNA:CR45806, Ge-1,
CG8142, vls, ova, lncRNA:CR45568, Idi, mir-4981, LManII, CG34308, Marf, MRG15, Ndf, Mob2, PGRP-LA, CG10344, CG5555, faf, Galt, CAH2, Ubc7, RagC-D, Pex6, Plzf, CG32647, stx, Vps20,
HisRS, HPS1, Ipk1, Epg5, Irp-1B, tRNA:Ala-CGC-1-1, Aatf, mus201, vih, IntS6, ZAP3, CG8086, tRNA:Pro-TGG-1-5, Pdp, CG46312, lectin-33A, PIG-Z, Adar, HnRNP-K, EMC1, PhKgamma, vig, Dronc, CG9171, CG17271,
CG3309, CG2811, RpL34b, lncRNA:CR43724, Pcd, Surf4, asRNA:CR45131, Polr3I, Chpf, CkIalpha, CG10232, CG16935, Ras64B, CG3594, CG8206, Kah, CG4970, IntS11, CG7557, Mau2, CG42324, Mys45A, CG10395, Hsp70Ba, tRNA:Asn-GTT-1-10,
foi, CR43671, CG9795, AGO2, CG13912, roh, CG15011, ash2, Non1, CG13877, tRNA:Ala-TGC-1-1, cDIP, CG8060, Taf9, Ote, PolD3, CG8003, lncRNA:CR44032, mu2, snoRNA:U14:30Eb, wg, dor, Ptth, CG4287, GlcAT-P,
Naus, asRNA:CR46138, lncRNA:CR46006, l(3)mbn, CG15771, CG7255, snoRNA:Psi28S-2442a, Gnmt, CG30096, Tasp1, CG15706, E(bx), moi, CG2694, rump, SdhD, CG10184, Rpt1, lncRNA:CR45639, DCAF12, Nup160, pre-mod(mdg4)-B, tna, PGRP-LC, DCTN6-p27,
psq, CG8188, mRpL14, lncRNA:CR46204, Strip, mRpL30, CG11454, osy, CG15279, CG5770, Chd64, TRAM, kappaB-Ras, ed, YL-1, mRpL32, CG40228, Ref1, Mccc1, tRNA:Ala-CGC-1-2, Gmap, CG30046, Drsl6, CG11279, CG5715,
SF2, Magi, Arp10, dpr19, CG12746, CG1971, FBgn0051713, Inx5, Uba4, Pmm2, CG11593, Tnpo-SR, CG32280, Ns2, CG11788, Tsp42Ed, CG10561, CG3566, Efr, Brca2, snRNA:U6:96Ab, Fkbp14, ftz-f1, Ssb-c31a, CG12123,
Rpn2, mir-279, CG11560, Ntan1, dome, tRNA:Ala-AGC-2-1, SppL, HINT1, Krn, CG4360, AnxB11, bocks, CG14764, CG5846, CG6191, coil, CG17646, CG3448, CG32262, lncRNA:CR44733, CG15117, Lamtor1, Atg2, CG3198, CG5805,
CG9304, eIF3l, Hsp60A, CG9578, CG12643, Mtp, FoxK, snoRNA:Me28S-G3255a, KrT95D, CG1486, Cnep1r2, Dek, CG5412, dj-1beta, CG3253, asRNA:CR44030, Itpr, ND-30, CG5800, su(w[a]), CG2076, tRNA:Ile-TAT-1-1, FBgn0267912, Cox17, yin,
Dim1, lncRNA:CR43808, RanBP3, exex, CG8281, Coq4, CG31523, ics, CG3065, ChLD3, PIG-N, ArfGAP1, CG9674, lncRNA:CR45217, CG32069, skd, pcs, shtd, Uxt, MtnA, ERR, PIG-H, Gadd45, lncRNA:CR45678, IleRS-m,
Glys, CG1105, lncRNA:CR44809, tRNA:Cys-GCA-1-3, mRpL39, CG31678, mir-9377, jet, spag, CG7627, stau, asRNA:CR45925, kud, tRNA:Asp-GTC-1-7, Poc1, CG34436, CG10834, Hs2st, CG1628, Golgin245, CG14933, Sry-alpha, sei, norpA, Dgkepsilon,
lncRNA:CR46015, boi, CG11200, tRNA:Glu-TTC-1-2, CG11382, asRNA:CR45623, VhaSFD, CG32100, CG31759, CG4866, lncRNA:CR45823, CG8478, Spn31A, CG9737, ClpP, CG5439, Apt1, Srp54, Mur11Da, hog, ATPsynD, Polr3F, CG30159, GCS2beta, tinc,
Srp9, lncRNA:CR44759, lncRNA:CR43945, CG3408, CG11170, CG17977, mwh, beta4GalNAcTA, CG3776, asRNA:CR42254, CG5250, Atpalpha, rhea, nmdyn-D7, asRNA:CR44653, CG9471, asRNA:CR44989, CG5592, Klp10A, unpg, adp, Plod, beta4GalT7, PIG-Q, Sodh2,
Liprin-beta, ref(2)P, Pi3K68D, Cyp4ac1, fry, Jarid2, Pih1D1, Prosalpha5, CG4610, CG42232, yuri, CG5199, snoRNA:Psi18S-1295, Miro, tRNA:Asp-GTC-2-1, FBgn0086031, FBgn0035987, Rsbp15, sbb, CG30496, RpL17, CG13300, GNBP2, Ankrd49, CG43295,
Jheh2, CG14223, lncRNA:CR44458, tRNA:Tyr-GTA-1-4, CG8209, CycG, Nup93-1, CG15530, CG18262, Drgx, PyK, Ae2, CG9886, Nulp1, CG13084, lncRNA:CR46090, Obp99c, Eno, Ugt35D1, P32, CG42557, CG13982, Ilp5, asRNA:CR45341, esc,
Cks85A, VhaM9.7-c, CG11658, tRNA:Pro-TGG-1-1, Csp, Nt5c, COX6B, CG15093, gce, CG5664, CG7386, roq, ais, lncRNA:CR45937, Pax, Ravus, Dsor1, Ilp6, lncRNA:CR44209, CG31229, NLaz, CG3348, CG15861, His2Av, CG31626,
CG33158, chif, CG13599, mus301, Chd3, CG17110, bsd, AttD, UQCR-Q, CG12177, CG30377, lncRNA:CR45632, CG12877, Polr2G, gus, mRpL1, Nse1, tou, Tre1, Ufd1, mir-3645, Ranbp16, CG6168, CG5181, Naxd,
RIC-3, Idh, lncRNA:CR43256, CG30338, AkhR, Ube4A, snoRNA:Me18S-A469, lok, Gclm, tRNA:Ala-AGC-2-3, CG14440, yip2, Dhc64C, KdelR, CG42748, CG9410, tRNA:His-GTG-1-4, slgA, CheA56a, Sin1, CG17385, CG45084, CG8520, tRNA:Ser-GCT-2-4, CG11839,
RtcB, CG44014, CG14079, Es2, nop5, Adk2, RpL27A, krimp, gkt, PNUTS, CG17754, CG9281, Pgant6, ND-PDSW, CG40045, CHMP2B, CG8611, CG3919, CG10949, sti, Cks30A, tRNA:Arg-TCG-2-2, lncRNA:CR44714, RpL36A, CG13896,
DNAlig4, bab2, lncRNA:CR45474, FBgn0038421, CG9175, CG9164, Sema1b, Rab18, RanBPM, Uhg5, lncRNA:CR45328, gcl, CG15120, Taf10b, RpLP0-like, Sec61gamma, ear, CG15465, CG8366, bel, Vps13, snoRNA:Psi28S-2626, CG9577, Zip102B, ena,
MED20, Ack-like, noi, CG5131, Octbeta2R, epsilonCOP, tRNA:Tyr-GTA-1-5, Nse4, CG11396, Spag1, CG11964, Cyt-b5, TppII, ND-B17, Rcc1, Dus1, eIF3g1, eIF6, Gart, Hmgs, Cp190, drk, snoRNA:Me28S-G3255b, asRNA:CR45108, cyc,
Rab7, Hipk, CG9213, REPTOR-BP, CG15432, CG3436, TBPH, Atg6, CG12170, Cul2, Exo84, CG32024, IntS10, Tbcb, RpL10Ab, fzy, Vlet, CG31705, Atox1, mdy, OXA1L, CG6567, nrv2, mms4, CG4949,
AGBE, Setd3, INPP5E, Rb97D, CG30428, mthl15, sp3, l(3)psg2, CG5262, JTBR, FBgn0040813, lncRNA:CR44762, Asciz, Epp, pdgy, CG5327, Actn, ix, lbl, Bgb, Fhos, CG14229, lncRNA:CR44489, Ulp1, Tomosyn,
tRNA:Lys-CTT-1-10, Alp1, CG11597, FBgn0003888, slam, CG4390, CG42613, Eaf6, mir-2b-2, tun, Rnf146, lncRNA:CR43130, DCTN3-p24, Mtl, AstC, CG5445, jigr1, Nin, CG32832, Hrd3, Ttc7, asRNA:CR45908, Prosalpha3, lncRNA:CR45422, Dhps,
PpD3, mri, Gmppa, Toll-7, anne, ERp60, Wdr33, RpL36, Nmdmc, Galk, beta-Spec, CG14883, CG10646, Or88a, PIP4K, Naa35, pea, Nnf1a, Uhg2, CG32486, drosha, tup, Abca3, CG10185, mir-2a-1,
asRNA:CR45121, CG10738, Idh3b, Pgi, Pif1, olf186-M, Npc1a, neb, Oatp58Dc, vir-1, NtR, U2af50, CG13445, Phs, CG31259, mr, crm, Slc45-1, CG10353, Rpn1, shu, lncRNA:CR43830, CG8420, sstn, rno,
mago, Phae1, mir-305, CG30183, Lamp1, CG3663, Ccz1, Cap-H2, Arl1, snoRNA:Psi18S-176, CG32176, mle, Vps2, Mvk, CG13887, Tnpo, CG7379, Sesn, Tsp3A, CG4101, PIG-U, CG8353, tRNA:Gly-GCC-1-9, Sec31, lncRNA:CR44161,
Rim2, pita, Pglym78, Got2, Mybbp1A, qm, CG13175, PPO3, tRNA:Glu-CTC-5-1Psi, FBgn0263755, caly, Reepl1, Shark, sv, CG16863, PRL-1, CG7457, Dif, Ugt35A1, CG43367, Cap-G, Rbp, stc, mor, Trim9,
Gp210, mir-iab-8, Septin4, ci, tok, CG5810, CG17065, ItgaPS5, CG11825, dap, CG5823, CG11999, FBgn0050497, HSPBAP1, CG10177, CG5742, Sox14, Aldh7A1, mim, NTPase, asRNA:CR43833, Bet5, nAChRbeta3, CG33463, CG6678,
CG33332, bdg, CG16903, Tis11, Vha36-1, FBgn0259704, tRNA:Gln-TTG-1-3, TwdlU, snoRNA:Me28S-C2645b, FBgn0038035, Dh31-R, Dref, Ibf2, COX7CL, CG6574, Dlic, RfC38, CG5098, CG10165, spidey, cold, CG6845, TAF1C-like, Agps, Polr1A,
CG8788, CG10098, CG1703, Sws1, CG3860, asRNA:CR43481, arm, RpL37A, Tpi, THADA, CG3829, CG17855, CG13096, CG15199, CG9135, CG9853, unc, Ciao1, CG5346, CG15760, CG31937, CG9184, eIF4E1, vkg, CycE,
CG12112, CG5274, mts, CG33995, Agpat1, Sps2, Cyt-c1, CG9380, Gpdh1, lncRNA:CR44712, ocm, CG14676, Dera, CG31998, CG9920, pre-mod(mdg4)-J, CG34310, asRNA:CR45868, dpp, CG4004, Kap-alpha1, COX5B, Rint1, CG31041, Ns3,
tRNA:Gly-GCC-1-5, FBgn0259700, Dtwd2, CG3224, DnaJ-H, CG16787, Xe7, gammaTub37C, Ipo9, Srp72, eRF1, Boh2, CG12194, ClpX, Trp1, DMAP1, BRWD3, slim, Irc, CG12159, mRpL52, mRpL18, CG30414, hry, spartin,
kat80, CG8545, CG10904, CG32573, CG10068, lmgA, mir-4974, CG33722, mRpL55, Mgat3, Adgf-A, snoRNA:Psi28S-2179, mRpL37, mEFTs, CG43165, Unc50, subdued, CG10089, CG46310, CG12301, tRNA:Pro-AGG-1-4, mir-4949, CG11857, opm, Tpc1,
sgg, svr, Naa30A, asRNA:CR45479, CG11837, CG7824, CG14073, tRNA:Val-TAC-1-1, Rlip, Nt5b, Vha100-1, FBgn0031842, Osbp, CtsL4, Mcm10, FBgn0025687, cic, Kdm2, Hmgcr, CG42381, CG9426, CG16868, Mtpbeta, CG2310, Lcp2,
Akt, asRNA:CR45481, Khc-73, QC, Wbp2, Ets21C, CtBP, sip2, lncRNA:CR45277, Fancd2, FBgn0259822, eIF1A, mir-994, Ifrd1, Taf8, tRNA:Arg-CCT-1-1, Nup58, shv, CG42512, CG42813, tko, Su(z)2, CG17264, lncRNA:CR44334, tRNA:Leu-CAG-1-2,
Hem, asRNA:CR45612, kipf, sty, Oscillin, CG7739, CG31999, Ptp99A, FBgn0264740, alpha-Est2, rho-6, GstZ2, MED1, nanos, tRNA:Lys-CTT-2-1Psi, Daao1, Agpat3, tut, rut, CG42867, asRNA:CR45518, CG11811, Snx3, CG31038, eIF2Bepsilon,
pre-mod(mdg4)-AB, GstE2, Ptpa, fsd, GstD3, l(2)gd1, Hmt-1, mthl3, Bx, CG15211, Adk3, Nup214, CG6163, jtb, CG9150, CHES-1-like, Snap24, CG1142, CG7778, CG5149, rept, Prp40, Mdh2, RNaseZ, Pex13,
CstF50, NKAIN, CG10038, CG10321, Sf3a2, Sfmbt, Josd, CG3984, SNF4Agamma, CG9801, grsm, Gtpx, CG2147, lmgB, RhoGEF2, capu, mrn, abd-A, CG12818, tRNA:Ile-AAT-1-6, FBgn0034496, SecS, CG6195, smp-30, lncRNA:CR44966,
Iml1, spg, Argk2, asRNA:CR44416, Dpm1, CG15914, l(3)neo43, ND-19, lncRNA:CR45618, CG15930, CG2931, Dip-C, Pcif1, mei-P22, kek1, Cpr, nudE, CR15345, ProRS-m, kdn, Jwa, CG44194, Ogg1, Pu, MESR6,
Xpd, CG34125, Coq7, Nlp, Lkb1, fln, Yod1, Mrtf, CG34039, Dcr-1, Ect3, Pgm1, Bin1, knrl, Jhbp4, TfIIS, sisA, bbx, EMC6, CG11504, l(2)k05819, CG14005, RhoGAP15B, BigH1, CG10139,
CG13689, CG7600, CG14646, Dlg5, CG13917, RpS21, COX7A, Lint-O, lncRNA:CR32773, Toll-4, PICK1, CG42395, CG2182, CG11474, RpL35A, lncRNA:CR44178, ckn, CG7530, Tfb5, CG32512, cbc, FBgn0265191, Nup107, wts, asRNA:CR44031,
mir-4962, Mvd, snoRNA:Psi28S-1232, Trpgamma, CG5787, FBgn0265193, CG3626, Tep2, wal, lncRNA:roX1, wrd, ens, salr, snoRNA:Psi28S-3405c, Tmtc2, Syx13, CG14722, Src42A, Mekk1, Srp19, ea, ATPsyngamma, Spt, ksr, tRNA:Ser-TGA-2-1,
CG10543, snoRNA:Me28S-A1666a, asRNA:CR45281, Saysd1, Mcm5, CG33774, LSm3, CG10151, Hap40, fs(1)Yb, asRNA:CR44067, tRNA:Phe-GAA-1-3, tRNA:Leu-TAG-1-2, CG7408, otk, CG42327, tRNA:Glu-TTC-1-6, Larp7, RpL9, CG15629, tRNA:Glu-CTC-3-5, PIG-G, Rab21, RFeSP, vir,
tRNA:Thr-CGT-1-3, lncRNA:CR46009, Had2, CR15821, dop, UQCR-C1, CG32369, Naglu, Sf3a1, lbm, CG5676, Tsp42El, CG33096, Karl, Taf6, Nbr, CG3358, 140up, Sry-beta, BthD, net, hdly, CG31368, ebi, Dbp45A,
GstO3, CG11629, CG43322, betaggt-I, zfh1, Lim1, asRNA:CR45895, CG30100, snoRNA:Me28S-A3407a, CG45087, NSD, mnb, CG9406, CG31688, Ho, lncRNA:CR45949, CG11413, SF1, sced, lncRNA:CR46094, U3-55K, tRNA:Pro-CGG-1-1, Caf1-55, CG31633, CG42663,
ND-13A, Coq9, CG12535, Df31, M1BP, CG6707, lncRNA:CR45962, VhaAC45, CG17625, CG5708, RpS14b, GlcAT-S, Gga, Pez, Vps45, CG42361, hemo, Gprk2, CG42556, CG32115, CG10337, Tbca, Eglp1, Sirt6, CG10660,
lncRNA:CR46257, CG8066, mt:tRNA:His-GTG, CG4935, Ddrgk1, CG1835, LSm7, pre-mod(mdg4)-G, D2hgdh, bys, cert, dlp, Spn42Dc, tRNA:Ile-AAT-1-3, ranshi, GckIII, CG9117, tRNA:Lys-CTT-1-12, ETHR, opa, mld, su(Hw), dl, jp, Pak3,
RpS27, pxb, xit, tRNA:Ile-AAT-2-1Psi, a10, tRNA:Tyr-GTA-1-8, CG4806, Lar, Prtl99C, fand, CG3587, cort, CG10914, toc, tRNA:Gln-CTG-2-2, msl-3, lncRNA:CR44103, CG9030, CG12104, CG3281, CG5399, lncRNA:CR43242, Trissin, RpL35, CG5003,
CG42565, Mocs2A, p120ctn, pll, Polr3A, Ntmt, CG12084, CG10936, CG6891, rad50, snoRNA:U3:54Ab, MFS3, Rtnl2, PGRP-SA, hfw, Mo25, Hr38, spn-B, Argp, Tgi, Ak3, Prp4k, CG5235, CG13005, Snap29,
MED21, CG30344, CG7044, lncRNA:CR44127, CG12316, mthl14, CG43074, snoRNA:Psi18S-996, Egfr, asRNA:CR44866, TAF1B, yellow-h, ScsbetaG, fs(1)N, mt:tRNA:Pro-TGG, lncRNA:Irar, twz, CG30379, CG14647, CG31460, Hsp23, RpL31, CG5390, Trf, DAT
